Culicoides nubeculosus: curated Gene Ontology annotations
Source: UniProt-GOA
Evidence codes: IDA direct assay; ISS sequence or structural similarity

cytoplasm (cellular component, GO:0005737)
- Q9BMP6 (Large ribosomal subunit protein uL10): located in, ISS

cytosolic large ribosomal subunit (cellular component, GO:0022625)
- Q9BMP6: part of, ISS

extracellular region (cellular component, GO:0005576)
- B9URJ1 (Antigen 5 like allergen Cul n 1): located in, IDA PMID:19523070

nucleus (cellular component, GO:0005634)
- Q9BMP6: located in, ISS
